Organism: Homo sapiens
Source: Rat Genome Database disease ontology annotations
Evidence codes: EXP inferred from experiment; IAGP association of genotype and phenotype

Genes annotated directly (1):
- MLH3 (mutL homolog 3): EXP from CTD; IAGP from ClinVar; IAGP from ClinVar PMID:11586295; 9 more | susceptibility, IAGP from OMIM

Disease: hereditary nonpolyposis colorectal cancer type 7
A Lynch syndrome that has material basis in mutation in the MLH3 gene on chromosome 14q24.3.
Identifier: DOID:0070276
Synonyms: hereditary nonpolyposis colorectal cancer-7; HNPCC7; MLH3-related Lynch syndrome
Parent terms: is a Lynch syndrome
